GO term: cyclin-dependent protein serine/threonine kinase activator activity
Species: Canis lupus familiaris
Database: Gene Ontology annotations
Description: Binds to and increases the activity of a cyclin-dependent protein serine/threonine kinase.
Identifier: GO:0061575
Parent terms: is a cyclin-dependent protein serine/threonine kinase regulator activity; is a protein serine/threonine kinase activator activity
Aspect: molecular function
Evidence codes: IBA biological aspect of ancestor; IEA electronic annotation

Genes annotated directly (4):
- CCND3 (cyclin D3): enables, IEA
- MNAT1 (MNAT1 component of CDK activating kinase): enables, IEA
- CCNT1 (cyclin T1): enables, IBA; IEA
- CDK5R1 (cyclin dependent kinase 5 regulatory subunit 1): enables, IEA; IBA

Genes annotated directly: enables, IBA (5):
- CCNK (cyclin K)
- CCNY (cyclin Y)
- CCNYL1 (cyclin Y like 1)
- CKS1B (CDC28 protein kinase regulatory subunit 1B)
- CKS2 (CDC28 protein kinase regulatory subunit 2)
